# noise

Organism: Homo sapiens
Source: Harmonizome dataset GeneRIF Biological Term Annotations
Set type: biological term
Association: gene-biological term associations from literature-supported statements describing functions of genes
Measurement: association by literature curation

Genes (24):
DRD4, CAT, GSTT1, CDH23, AGT, CALCA, MIR17HG, SOD2, PON2, ACE, CHRNB2, HCN2, SP1, COMT, CHRNA4, PCDH15, APOE, FGF2, NR4A2, GSTP1, NFKB1, SOD1, GSTM1, MYH14
